# autosomal dominant omodysplasia

Organism: Homo sapiens
Source: GenCC gene-disease validity submissions

Genes (1):
- FZD2 (frizzled class receptor 2): limited (autosomal dominant, Ambry Genetics); strong (autosomal dominant, Labcorp Genetics (formerly Invitae)) PMID:25759469 PMID:29276006; supportive (autosomal dominant, Orphanet) PMID:25759469; strong (autosomal dominant, PanelApp Australia) PMID:25759469 PMID:29230162

Identifier: MONDO:0008123
